PPARA (peroxisome proliferator activated receptor alpha)
Homo sapiens, ChEA3 tissue library, adipose

Content: genes co-expressed with the factor in samples of this tissue

Co-expressed genes (300):
RP11-503N18.5, RP11-617J18.1, LIPH, PRLHR, CACNG2, EPPK1, CYP1A2, IL5RA, SLC17A8, TRIM41, PLCE1, PCDHA5, CAMK2B, ONECUT2, AMER3, GCNT4, KPNB1, RALYL, OCLN, ANKS1B, PAX1, AC073055.2, RP5-994D16.11, TMPRSS3, CTSLP2,
MOGAT3, RUNX3, RP11-229P13.2, HEPACAM, ZNF570, ADH6, EEF1A1P14, SYT14, PRRG3, FAM110B, SKIDA1, ASB15, NPAS3, CPEB1, KCNJ2, KICS2, DLX6, RP11-480O10.2, AHDC1, LRRC4C, OSBPL6, SLC3A1, EYA1, TOX4, AIPL1,
RTEL1P1, CTD-2369P2.10, HINFP, APOBEC3D, RP11-350G24.2, LRRC69, RND2, GABBR2, NINL, TFAP2C, GAD2, CCNI2, GPR22, USP49, CEP41, CDH7, AL513523.1, AL513523.2, PDZD7, CCDC144CP, XKR6, RP11-334E6.2, AC000367.1, SLC35F1, ZNF100,
CNGB1, SYT5, WDR31, YWHAQP5, CA13, COMMD4, CREG2, NUDT6, KIAA1210, GINS4, RP11-93O17.2, RPS2P45, ARID3A, RIPPLY3, NPFFR1, STX1B, TBX5, DNMT3A, RP11-473P24.2, ZDHHC2, FANK1, CELF4, RAD52, LLNLF-187D8.1, PCNX2,
PITX1, SRCIN1, SHOX, PXMP4, HMGN1P14, H4C15, TLR10, MARVELD3, CES3, FAM234B, PCDHB9, SLC38A11, MED12L, SPATA17, TVP23A, ZNF678, RP11-628J14.1, ACSL6, BMPR1AP1, PAK3, NT5DC3, RPS3AP46, GJD2, ZNF527, ZNF578,
TEX21P, CNKSR2, GRM3, ERCC4, KAT7, TNFRSF13C, PAX5, MPZL3, CNR2, KXD1, SLITRK5, AC073065.3, RP11-583F2.1, TBR1, PDGFA, MYO9A, UBTFL9, BTBD7P1, RAD51C, SIM2, RP4-569D19.5, RIC3, SRSF6, CSMD1, ZNF284,
GAREM1, BMPR1B, GPR35, ATP1B2, ZNF70, ANK3, EGLN3, COA6, CYP4F3, P2RX4, ZNF66, FOXL2NB, AFMID, SLC41A2, SNX27, SPATA4, ZNF268, SLC15A1, GDPGP1, MS4A10, PCDHB1, NCALD, ZNF414, PRRT2, KSR2,
AMMECR1, HAUS5, ABHD18, SYT12, KBTBD7, CARMIL1, AP000925.2, HNF1B, KAT8, SLC14A1, SENP2, ST7L, B3GNT7, GPR85, RP11-43P5.1, PIGX, CHST5, GNAZ, PDE6B, AC091493.1, LDB3, SDC3, STRIP2, CD47, MMS22L,
FAM110D, PARD6B, PAX6, PCDHGA10, NMD3, U2AF1L4, CENPQ, CPNE5, TIAL1, MYOG, SCYL3, ACVR2A, PIAS2, PLEKHA3, TNFSF13B, RAB12, ZNF836, SLC35E2A, TRIM72, CDC42SE1, FGF18, WDR43, PCSK6, MRPS23, ZNF286B,
BCDIN3D, FBXL17, GPR135, REX1BD, MEMO1, SUZ12P1, SCN3B, CTD-2062F14.2, CD226, MIXL1, NTNG1, CHIC2, PGBD4, PIGR, GRIN2A, ZBTB20, SRGAP1, RPGRIP1, RP11-38O23.4, NRXN3, CELF5, KCNMB4, ALG14, RSRC1, TRIM59,
COG7, SHISA2, TTLL5, MIR1915HG, APBA1, METTL9, EFCAB11, RAP2C, RBM23, ZNF280B, ANO5, INTS6, ZNF688, FAM76A, PTGIR, RBM41, MIMS1, ERVMER34-1, C16orf54, ZSWIM1, DCLRE1C, CFAP157, GBP1P1, TMEM144, KCNJ3,
METTL2A, TIMM50, MTTP, ELAVL3, PTS, ZNG1E, EXPH5, WDR36, KCNMB1, B3GAT2, WNT3, KLLN, MYO15A, KLHL8, TKFC, HIVEP3, TBC1D7, PPM1N, SHROOM1, CYCSP35, ZNF652, REEP1, SLC30A7, HDAC9, RP11-217O12.1
